Disease: Wolff-Parkinson-White syndrome
Species: Homo sapiens
Database: Rat Genome Database disease ontology annotations
Description: A form of ventricular pre-excitation characterized by a short PR interval and a long QRS interval with a delta wave. In this syndrome, atrial impulses are abnormally conducted to the HEART VENTRICLES via an ACCESSORY CONDUCTING PATHWAY that is located between the wall of the right or left atria and the ventricles, also known as a BUNDLE OF KENT. The inherited form can be caused by mutation of PRKAG2 gene encoding a gamma-2 regulatory subunit of AMP-activated protein kinase.
Identifier: DOID:384
Synonyms: anomalous atrioventricular excitation; anomalous A-V excitation; anomalous ventricular excitation syndrome; Auriculoventricular Accessory Pathway Syndrome; False Bundle-Branch Block Syndrome; Ventricular Pre-Excitation with Arrhythmia
Parent terms: is a heart conduction disease; is a congenital heart disease; is a Pre-Excitation Syndromes
Evidence codes: EXP inferred from experiment; IAGP association of genotype and phenotype; IMP mutant phenotype; ISS sequence or structural similarity

Genes annotated directly (35):
- ACTN2 (actinin alpha 2): IAGP from ClinVar PMID:28492532
- AKAP9 (A-kinase anchoring protein 9): IAGP from ClinVar PMID:22584458; IAGP from ClinVar PMID:25741868; IAGP from ClinVar PMID:28492532
- ANK2 (ankyrin 2): IAGP from ClinVar; IAGP from ClinVar PMID:28191889
- BMPR1A (bone morphogenetic protein receptor type 1A): ISS from MouseDO
- CACNA1C (calcium voltage-gated channel subunit alpha1 C): IAGP from ClinVar PMID:25741868
- CACNA1E (calcium voltage-gated channel subunit alpha1 E): IAGP from ClinVar PMID:28492532
- CASQ2 (calsequestrin 2): IAGP from ClinVar PMID:18684293
- CELSR2 (cadherin EGF LAG seven-pass G-type receptor 2): IAGP from ClinVar PMID:32641753
- DCAF17 (DDB1 and CUL4 associated factor 17): IAGP from ClinVar PMID:25741868
- DSP (desmoplakin): IAGP from ClinVar PMID:25741868; IAGP from ClinVar PMID:28492532
- FLNA (filamin A): IAGP from ClinVar PMID:25741868
- FLNC (filamin C): IAGP from ClinVar PMID:25741868
- GPD1L (glycerol-3-phosphate dehydrogenase 1 like): IAGP from ClinVar PMID:25741868
- JUP (junction plakoglobin): IAGP from ClinVar PMID:25741868; IAGP from ClinVar PMID:27532257; IAGP from ClinVar PMID:32233023
- KCNH2 (potassium voltage-gated channel subfamily H member 2): IAGP from ClinVar PMID:10753933; IAGP from ClinVar PMID:25741868
- LAMA4 (laminin subunit alpha 4): IAGP from ClinVar; IAGP from ClinVar PMID:23861362
- MAP3K7 (mitogen-activated protein kinase kinase kinase 7): ISS from MouseDO
- MYBPC3 (myosin binding protein C3): IAGP from ClinVar; IAGP from ClinVar PMID:16858239; IAGP from ClinVar PMID:25741868
- MYH6 (myosin heavy chain 6): IAGP PMID:26284702; IAGP from ClinVar PMID:28492532
- MYH7 (myosin heavy chain 7): IAGP from ClinVar PMID:12749056; IAGP from ClinVar PMID:25741868
- NODAL (nodal growth differentiation factor): IAGP from ClinVar PMID:19064609
- PCLO (piccolo presynaptic cytomatrix protein): IAGP from ClinVar PMID:25741868
- PDZD7 (PDZ domain containing 7): IAGP from ClinVar PMID:20440071
- PRDM16 (PR/SET domain 16): IAGP from ClinVar; IAGP from ClinVar PMID:25741868; IAGP from ClinVar PMID:28492532
- PRKAG2 (protein kinase AMP-activated non-catalytic subunit gamma 2): EXP from CTD; IAGP from ClinVar; IAGP from OMIM; 10 more
- RYR2 (ryanodine receptor 2): IAGP from ClinVar PMID:25041964; IAGP from ClinVar PMID:25741868
- SCN5A (sodium voltage-gated channel alpha subunit 5): IAGP from ClinVar PMID:18752142; IAGP from ClinVar PMID:25741868
- SETD5 (SET domain containing 5): IAGP from ClinVar PMID:25741868
- SGCD (sarcoglycan delta): IAGP from ClinVar PMID:23861362
- SNTA1 (syntrophin alpha 1): IAGP from ClinVar PMID:23631430
- TBX5 (T-box transcription factor 5): IAGP from ClinVar PMID:25741868
- TGFBR2 (transforming growth factor beta receptor 2): IAGP from ClinVar PMID:18781618
- TNNI3 (troponin I3, cardiac type): IAGP from ClinVar; IAGP from ClinVar PMID:25741868
- TRPM4 (transient receptor potential cation channel subfamily M member 4): IAGP from ClinVar PMID:25741868
- VCL (vinculin): IAGP from ClinVar PMID:25741868; IAGP from ClinVar PMID:28492532

Genes annotated directly: IAGP from ClinVar (14):
- ABCC9 (ATP binding cassette subfamily C member 9)
- DPP6 (dipeptidyl peptidase like 6)
- FNIP1 (folliculin interacting protein 1)
- GJA5 (gap junction protein alpha 5)
- KCNJ2 (potassium inwardly rectifying channel subfamily J member 2)
- LAMC1 (laminin subunit gamma 1)
- MYRF (myelin regulatory factor)
- NEBL (nebulette)
- PITX2 (paired like homeodomain 2)
- RBM20 (RNA binding motif protein 20)
- RHBDF1 (rhomboid 5 homolog 1)
- RPH3A (rabphilin 3A)
- TTC39A (tetratricopeptide repeat domain 39A)
- WWP1 (WW domain containing E3 ubiquitin protein ligase 1)
